Organism: Homo sapiens
Source: MSigDB 2026.2.Hs, Human Phenotype Ontology

Members (5):
- ALDH3A2 (aldehyde dehydrogenase 3 family member A2)
- CLN3 (CLN3 lysosomal/endosomal transmembrane protein, battenin)
- CYP27A1 (cytochrome P450 family 27 subfamily A member 1)
- PDGFRB (platelet derived growth factor receptor beta)
- SACS (sacsin molecular chaperone)

Set: HP_MACULAR_DOTS
Macular dots. Yellow, white or grayish lesions in the macula that are well-defined/distinct, individual and mostly uniform in size. [https://orcid.org/0000-0003-0986-4123]
Exact source: HP:0032028
